Cytosolic iron-sulfur cluster assembly
Homo sapiens, Harmonizome dataset Reactome Pathways 2014

Link: http://www.reactome.org/PathwayBrowser/#/R-HSA-2564830
Set type: pathway

Genes (13):
- RTEL1 (regulator of telomere elongation helicase 1)
- ABCB7 (ATP binding cassette subfamily B member 7)
- NUBP1 (NUBP iron-sulfur cluster assembly factor 1, cytosolic)
- NUBP2 (NUBP iron-sulfur cluster assembly factor 2, cytosolic)
- POLD1 (DNA polymerase delta 1, catalytic subunit)
- BRIP1 (BRCA1 interacting DNA helicase 1)
- ERCC2 (ERCC excision repair 2, TFIIH core complex helicase subunit)
- MMS19 (MMS19 cytosolic iron-sulfur assembly component)
- CIAO3 (cytosolic iron-sulfur assembly component 3)
- CIAO1 (cytosolic iron-sulfur assembly component 1)
- NDOR1 (NADPH dependent diflavin oxidoreductase 1)
- CIAO2B (cytosolic iron-sulfur assembly component 2B)
- CIAPIN1 (cytokine induced apoptosis inhibitor 1)
